Transcription factor: ZNF282 (zinc finger protein 282)
Species: Homo sapiens
Database: ChEA3 tissue library, lymphatic
Content: genes co-expressed with the factor in samples of this tissue

Co-expressed genes (300):
RANGAP1 CTU1 MTA2 ZDHHC7 ATRIP THOP1 UBE2M FANCE NELFB MAP7D1 EIF4G1 TRIM28 EXT2 SCYL1 CD81 TM9SF3 SH3BP5L CRELD2 EVC2 FZR1 ATP5MF-PTCD1 PEX14 AC002985.3 EVI5L PLCG1
DEAF1 VASP PNPLA6 SYN1 RP11-343C2.11 DAZAP1 CTNNAL1 SPAG4 CFAP46 KCTD5 HCN2 PFN4 PRMT1 PACSIN3 FGF16 RP11-146E13.5 UBE3C MMP17 PTPRN ZNF833P TH LEMD2 TBC1D10B RASGEF1C VCP
RP5-874C20.8 ASIP S100A6 MARK4 IFT140 PABPN1L CDH24 RP11-296A16.1 EPO RP11-497J7.2 MFGE8 DEFB124 HS3ST2 RNF25 INMT-MINDY4 RP11-730G20.2 PSD MYL2 FAIM2 ADCK2 ARPC4-TTLL3 ZNF653 FRMPD4 IGHV5-51 TEX264
SPMIP6 LA16C-60H5.7 LZTR1 MMP14 RP11-578F21.6 IGLV8-61 PGC S100A9 PTPRA NLRX1 MGAT4B UROD GNB2 AMPD1 RRBP1 ADAM15 GET3 PLOD1 TRAV16 ZSWIM4 CLPTM1L QPCTL EIF2D MFSD12 SLN
PPP1R3F FXR2 MON1A ATAD3A LAYN UBFD1 RRP36 MAP3K3 SLC4A3 SLC27A3 ZDHHC1 CACNB3 SPATA18 CCDC102A TMEM59 FABP4 CCDC61 MED24 C11orf52 ZSCAN20 AUP1 DCTN1 TRPC4AP RPL28 PPP2R1A
FAM219A FUBP3 MAN1B1 TDRD10 USP40 TTLL11 PDIA6 NTHL1 HFM1 TRIM9 C3 MKX FCN3 ANKS6 TREM2 CCDC124 BEGAIN ACLY FKBP8 TARBP2 GPSM1 AQP11 RP11-793H13.10 GAL3ST1 RNF130
UBXN6 IRX6 SUGP1 NAE1 XAB2 METTL9 NPM2 MCF2 OSMR AP2M1 PRDX5 MRPL17 KCNQ4 ST3GAL4 LRRC45 PCYT2 RARRES2 TRIM63 GLYATL2 WDR25 PSAP RNF167 MYF6 UQCRC1 KRABD3
AC007192.4 P3H3 RTEL1-TNFRSF6B ZBTB47 GPX4 MIR1199 GUK1 TIMM44 C8orf58 TAB1 IFFO1 ADGRB3 RAB11FIP3 MAP3K11 GRIK5 NOX4 CTD-2369P2.10 FGD1 UNC45B C7 SGSM3 PRPH TRAF7 ANXA11 PDIA4
KIF7 MAPRE3 CEP164 RTN2 SCRIB KCNK2 TMED1 RNPEP RABEPK UPF1 SLC29A2 CRIP2 RP11-372E1.7 RP11-1012A1.4 CHD3 B4GALNT4 EBF3 OPTN CCAR2 ACTN2 PPIB HYI CLTB RPS16 DRC10
LYG1 ZFP69 PPP6R1 EPN1 FHL3 PPAN MMS19 TNNI1 OFD1P1Y SPSB4 TMIGD3 TBC1D9B LRRC23 MELTF PYCR1 RALBP1 LRRC24 CRYGFP TRIP6 USP19 SLC4A2 SPA17 RP11-578C11.2 HMGN1P6 SPTAN1
UBE2J2 MLLT1 CDK20 CCDC154 ATOH8 THPO TSPAN17 NLE1 E2F6 RP1-85D24.1 PCSK4 ASB9 RAB2A ITPK1 LLGL1 SH3GL1P3 PES1 SMIM5 LMTK3 CDY5P CDY9P TAOK2 STX4 FKBP7 C11orf68
TRAV8-2 IFRD2 IL20RA XPNPEP2 SLC35D2 LGALS12 CCDC78 NMB POLR3D AC087499.4 EGFL7 NCAPH2 ZNF517 PLCB3 TSSK5P BEX1 MAPKAPK2 LDB1 COP1 LRSAM1 MTHFD2P3 GCN1 ZNF823 ZFP91-CNTF COLEC11
